Organism: Homo sapiens
Source: Enrichr library ARCHS4 IDG Coexp
Set type: genes whose expression correlates most with the named gene across public RNA-seq samples
Resource: http://amp.pharm.mssm.edu/archs4

Genes (299):
PPP4R2, MARCKSL1P1, NPM3, H3C9P, SGMS2, CTNNB1, DMXL2, TNPO1, SLC7A11, SPAG9, H3C6, ATP11B, DOCK1, VPS13D, BLTP2, MLEC, SLK, MACF1, H3C3, CANX, ATP2B1, AHCTF1, NRSN1, RLIM, RPS17,
CLTC, SLC5A3, ARL5A, NDUFB1, CD207, H2AC19, SMG5, IQCJ-SCHIP1, PRKDC, ZDHHC20, H4C16, DYRK1A, VCP, ID1, MAGT1, H2BC4, PANK3, H3C8, H2BC12L, OSBPL10, BTBD1, RIMBP3C, MAP3K2, RIF1, PNP,
SACK1A, H2AC20, LNPEP, H3C13, HEATR1, ARHGAP5, RNF169, CHD8, DENND4C, ZFYVE26, PTPN11, H3C11, H2BP1, NUP205, H2AC11, SEC23A, HDLBP, H2AC4, SMARCD2, IPO7, HECTD1, EIF4A1, H2AC16, ATP5PD, H2BC10,
RP11-368J21.3, H2AC21, H3C4, TCF20, KIF1C, H4C4, PDXK, PGAM5, EIF4B, FLNA, PPP1R14B, BMAL2, SENP3, AGFG1, GALNT1, RPL12, FLNB, H3C15, CENPB, SETX, NRAS, NUP133, H1-5, H2BC17, H3C1,
H2BC8, RANBP2, H4C8, GNAT3, SAMD13, FEM1B, DDX6, SELENOI, NOTCH2, RYK, CEP192, GNG12, KDM5C, EEF2, BACH1, HERC1, LPGAT1, WDFY3, IRAK1, DYNC1H1, BPNT2, TFRC, DMXL1, EXT2, ZBED6,
MYO1E, RBM15, BLTP1, UGGT1, PDIA4, SPRING1, AL133244.1, LDHAL6B, MTOR, SPCS3, SBF1, ZNF460, TXNRD1, CHML, GM2A, ARHGEF12, TANC1, NOP9, H2AC14, MTTP, LHFPL2, HTT, TM9SF3, GSR, NSD1,
CYFIP1, UBR4, EIF3B, FABP2, STRN, TASOR2, YME1L1, SSR3, SACK1G, ARL5B, TAOK1, H4C11, ACP5, H2AC12, MAN2A1, MET, TRIP12, ASCC3, ERBIN, ABL2, UHMK1, ATP13A3, DCSTAMP, SND1, ETF1,
UBR5, H3C14, GPD2, NRIP3, H2AC6, BIRC6, H2BC11, ENTPD7, H2BC9, HNF4G, H2AC17, DNM1P47, GLRX5, SURF4, ADCY9, PLCG2, KRT8P46, DNAJC13, H2BC18, SLC30A1, SACS, HAPSTR1, H4C1, AHNAK2, SPTBN1,
MIB1, PCNX1, MED13, RPL7A, ALYREF, CD300E, H2AC13, MGA, ZNF354B, MTA2, H4C2, LIPA, ARFGEF2, RP1-34B20.21, DDB1, OSBPL8, H2BC15, GNA13, LRRC37A15P, H1-4, WDR74, MTRNR2L4, TRAPPC10, PHB2, ESYT2,
RPL41P2, DSE, H4C14, RPN1, ICE1, ICMT, SP3, H1-2, AHR, ARHGAP10, VPS13A, ACOX1, NUFIP2, PDS5A, NCR3LG1, KIF13A, GNS, USP24, ANAPC1, H2BC6, H4C13, STK38L, CRYBG3, H2BC7, CLPB,
H2AC15, NIBAN2, SRSF1, CSDE1, MMP13, ZZEF1, H3C7, ITPRID2, H2AC7, TRIO, IARS1, H2BC5, H2BC3, PI4K2B, AMBRA1, PLCB3, H1-3, LONRF3, OPA1, LRBA, CPD, H4C5, RELL1, H2AC18, ITGAV,
DHX9, H2BC12, GTF3C1, H2AC8, UBE3C, GCN1, RAD23B, ECPAS, H3C10, TM4SF19, PES1, BIVM-ERCC5, H2BC14, H3C2, APH1A, FAT1, MICA, DESI2, EFR3A, SI, H2BC13, PTPRK, PTAR1, SACK1B

Gene set: PLLP IDG ionchannel ARCHS4 coexpression
